ZNF154 (zinc finger protein 154)
Homo sapiens, ChEA3 tissue library, fibroblast

Content: genes co-expressed with the factor in samples of this tissue

Co-expressed genes (300):
ZBTB8B, CCDC163, CTCFL, KIR3DX1, FUT1, KCNJ5, BNIPL, CHRNB4, EPHA10, BCAS1, CCDC88B, FCAR, TBX6, MAB21L3, SLC19A4P, KCTD19, TRIM73, SPN, ATP1A4, KCNV1, ANKUB1, ZNF382, IKZF3, INAVA, C5AR1,
SCN3B, GP2, CHST6, CDKL5, RP11-58E21.1, SDR42E1, ZNF793, CCL22, LRG1, RP11-52B19.10, CYP17A1, C6orf141, RNF125, GPR132, EXD1, IL10, PCDH11Y, SLC13A5, KCNH6, TLCD3B, CYP4F8, LDHBP1, FAM227A, PLEKHH1, RP11-791G16.2,
CTRC, NOS1, ZNF665, HOATZ, NLRP12, RP11-486A14.1, ADIPOQ, RP11-346I3.2, PRMT8, STKLD1, XKR5, SLC9B1, PIGR, TATDN3, SDS, ZNF90, DRC8, SPATA6L, YWHAQP5, MSI2, NPHS1, FRRS1L, KCNB1, ZNF713, CATSPERG,
SLC19A3, C2orf92, RNF212, MCF2L2, DMAC2L, CCDC122, NR5A2, SULT2A1, AC063976.7, CHST12, HLA-DQB1, ANKLE1, FAM221A, PIAS1, B3GNT6, CDC20B, TMEM266, MGC2752, NCCRP1, NKTR, MTRFR, SH2D3A, CA5A, SACK1F, RP1-283E3.4,
CYP1A2, HELB, ZNF766, SPMIP8, ITK, CHEK1, TRPM3, RORB, CR1, RP5-1000K24.2, TVP23A, SLC52A1, GRIN3B, RPS24P8, OR7E43P, RP5-1068B5.1, TCF23, OR7E39P, SIGLEC8, ZMYND8, AC156455.2, PCDHA4, GIPR, SPACA6, FAHD2CP,
KLRD1, ZIK1P1, POU2AF1, GYG2P1, FLT3LG, ZNF764, MTND4P6, KCNRG, SEC14L4, ZFP14, CFAP418, MTCO3P21, CFAP97D1, ASTN2, PFKFB1, PCDHGA6, VAV1, WNT9B, MANSC1, PCDHB11, CEACAM22P, PROX2, RP13-585F24.1, CD209, RPS6KL1,
RIMS2, DAPL1, FCRL2, INTU, RPL21P104, ZNF844, MAST1, ATP10B, ARID1B, GNG4, DOCK8-AS1, RP11-819M15.2, RP11-497H16.7, SLC47A1, PRSS27, DHODH, ZIM3, SLC26A8, ACAP1, C2orf81, PIGL, EXPH5, CTD-3088G3.8, CFAP299, RPS6KA5,
NIBAN3, ZNF850, ASPA, GPR12, RGMA, SPIN2A, ZNF641, ZNF169, RP11-439L8.2, SKP1P1, CLEC7A, SEC14L6, ATF7IP2, ZNF843, ZNF594, AIRE, C1orf210, LRRC36, Z97634.3, MPIG6B, IYD, L2HGDH, SLAMF6, CDHR3, BTNL9,
RUNDC3A, MDM4, UBAP1L, RP11-74M13.4, SMARCE1P2, RP11-244F12.1, TSLIG3C, RP11-346D6.4, CCDC27, SARDH, BICDL1, CACNG8, KCNG4, UNC13C, GK5, RP11-248J23.5, CFAP92, SMIM31, ELMO1, HAMP, RNFT2, IZUMO2, SGSM1, CTC-454I21.3, CCR4,
FRMPD1, TM4SF19, SLC22A9, CCDC30, NEIL1, ZNF587, TTYH1, A2ML1, RP11-288G3.3, CNKSR3, APOBEC3A, RP11-111M22.2, SLC36A2, SIGLEC15, NUDT17, AC016712.1, HINFP, ITGAL, CCNB3P1, FAM27D1, RASL10B, PSPN, FAM9C, CMB9-22P13.1, MILR1,
STAC2, TBC1D27P, RP11-82H13.2, SNX29P2, PPP5D1P, RP11-69M1.4, GIMAP2, MYO3B, ATP9B, GAPDHP47, TMC8, ZNF506, ANKRD30BP2, LY9, XKR9, INPP5B, AL023806.1, RPL21P131, FAM153B, HRH4, QTRT1, REXO1L1P, VWA5B1, DNAH3, NLRC3,
OPRD1, LILRA2, ATCAY, TTBK2, CTB-167G5.6, PLA2G4D, TOGARAM2, SLC15A1, DNAH2, MYLK3, RP11-307A17.2, SKAP2, ZNF114, RP13-383K5.4, SLFN12L, RP11-270M14.1, ETF1P2, RPL31P2, ABHD18, CYP8B1, GNG7, ELAVL2, GABPB2, CSMD3, EYS
